FOXB2 (forkhead box B2)
Homo sapiens, ChEA3 tissue library, liver

Content: genes co-expressed with the factor in samples of this tissue

Co-expressed genes (299):
NOVA2, SKOR2, POU3F2, STUM, ZFHX3, POU3F3, FEZF2, SP8, HMGB3, TAS2R41, ZIC5, RP11-424I3.1, TSPAN7, RPL18AP14, KRT19P4, RP11-703P11.1, ANKRD30BL, HS3ST4, CR848007.5, CPEB2, NPAS3, OR13C4, FOXF2, OR13C1P, TUBBP10,
GSG1L, NPM1P11, RP3-377O6.2, RP4-808O4.2, RNFT1P2, HIGD1AP6, CXXC4, NMNAT1P1, REPS2, ELOA3DP, CTD-2265D6.2, NCAM2, ERVW-1, HOXC12, NKX2-3, BRWD1P2, AC104772.1, RP11-459O16.7, CH17-472G23.4, RP4-631H13.5, AC006994.1, RP11-312P21.2, ADRA1A, RP11-404G16.2, RP11-118B18.3,
RP11-511B23.4, TSHR, RP11-427P5.2, ANKRD20A7P, TRAJ58, CUL3, RTTN, RPL7AP15, HNRNPA1P29, MTND4P19, OR13C3, MEX3D, RP11-407P18.1, CHCHD2P5, AC006499.1, CTD-2553L13.7, FNIP2, MRPL57P6, LPA, AL133247.3, PSD3, OR13C9, AC009541.1, RPSAP72, GAPDHP16,
RP1-92C4.1, RP3-419C19.2, PIK3C2G, SLCO1B7, GPM6BP1, GPM6BP2, TENM2, AC104651.3, SOX5, THUMPD3P1, RP11-275N1.3, RP11-268G12.2, VTA1P2, POLR2CP1, RP11-496B10.1, PALM2AKAP2, AR, RP1-209B9.2, SERBP1P6, MTCYBP23, PIK3R1, RP11-214O14.1, ONECUT2, RP11-959F10.6, THAP12P7,
MAP1LC3BP1, GCNT1P3, KRT17P8, KCNT2, KLF15, CR769776.3, SNX18P5, RP11-299A16.1, PKP4P1, AC006499.4, EXOC3, RP11-272L13.2, RP11-420B22.2, PPP1R11P2, YBX1P3, RASGEF1C, CCNB1IP1P1, TYRO3P, RP11-472F19.1, PPP1R14BP5, PTPN2P2, NDUFA8P1, RP11-925D8.1, PDE4DIP, QRSL1P1,
RP11-317M22.1, NFIA, RP11-183E9.2, SIK3, FNDC9, B4GALNT2, EFCAB3, LLNLF-18A12.1, OR10AC1, CTD-3116E22.6, RP11-702L6.1, C11orf42, ACNATP, SNRPCP15, RP11-925D8.3, ARL2BPP8, IGSF5, ARHGEF26, SPATA31G1, RP11-403E24.1, CTD-2197M16.1, SF3A3P1, RP11-297K7.1, AKR1C5P, INVS,
NPHP3-ACAD11, COX6B1P4, RPL17P25, LRRTM3, HMGB3P9, RP1-95L4.2, LDLRAD4, ST8SIA3, ITPR2, PHLDB2, CTD-2266L18.1, HMGB3P21, RP1-145M24.1, FOXO1, RPL12P36, DNAJC19P1, RNF152, APBA1, AC022819.1, RP11-673D15.9, CTC-287O8.1, ATP8A2P2, MEGF11, CHRM5, RP11-397K18.1,
RP11-373N22.4, NKAIN3, AC002127.2, DUTP1, NIP7P3, LPAL2, OR5AN1, SRD5A1, RP11-439E19.6, RPS4XP18, NR3C2, SHOC1, FABP5P15, KIAA0825, TRPM7, TMCC1P1, TIGD1, FYTTD1P1, NEK10, AC003989.4, ZNF471, CUX2, MOGAT1, TRAJ24, AC004022.8,
TPRG1, POU5F1P5, REDIC1, RP11-484L7.2, IL1RAP, PURA, ZNF780A, AC096949.1, SLC22A25, OR4F16, OR4F29, CAPS2, RP11-647O20.1, MESTP1, RP11-557J10.3, FRRS1, ESPNP, DISP2, CICP3, EIF2S2P2, PRKAG3, RP11-289A15.1, RP4-682C21.2, COL25A1, LAP3P1,
CTD-2024I7.1, METTL25, ATXN1, ATP1B1P1, PGAP1, RP4-655L22.5, GXYLT1P5, SLC1A2, RP1-76C18.1, TAS2R3, RP11-17E4.1, HSPE1P11, RP11-176H8.1, CTD-2014N11.3, NANOGP4, MYCBP2, RP1-85D24.4, RP11-580P21.1, UNC80, RYKP1, ZBTB20, PDZD8, HECW2, SNRPGP4, CFAP57,
KLF12, CTD-2560C21.1, FBXO15, AP002962.1, SYNE1, STK33, RPL7L1P10, NBPF12, ERVFRD-1, MTND5P32, MON2, RP11-767N6.2, SCGB2B2, RP11-666F17.2, CYP2C19, TAS2R60, PGAM1P4, RALGAPA2, DPYD, NBEAL1, ABCA8, CTNNA3, RP11-215C7.3, EEF1B2P5, ADGRA3,
CLDN20, PPP1R11P1, SLC10A5, RP5-836E8.1, HSP90B2P, MRPL42P6, UTY, RP11-631M21.7, RP11-15J10.8, TBC1D32, FAM151B, SEC63P1, RP11-470B22.1, AP001187.11, RP11-809N8.6, SORBS2, KATNBL1P5, RNF11P2, RP11-342F21.1, MSH3, ACACB, NANOGP5, KANSL1L, INS
